# Ptf1a (pancreas specific transcription factor, 1a)

Organism: Mus musculus
Source: TFLink, small-scale evidence

Targets (4):
- Nr5a2 (nuclear receptor subfamily 5, group A, member 2): chromatin immunoprecipitation assay, inferred by curator [GTRD, TRRUST]; PMID 27924024, 29087512, 25063451
- Prdm13 (PR domain containing 13): chromatin immunoprecipitation assay, inferred by curator [GTRD, TRRUST]; PMID 27924024, 29087512, 23639443
- Atoh7 (atonal bHLH transcription factor 7): chromatin immunoprecipitation assay, inferred by curator [GTRD, TRRUST]; PMID 29087512, 27924024, 21839069
- Neurog2 (neurogenin 2): inferred by curator [TRRUST]; PMID 29087512, 19641016
